# RNA splicing

Organism: Aspergillus nidulans FGSC A4
Source: Gene Ontology annotations
Aspect: biological process
Evidence codes: IBA biological aspect of ancestor; IEA electronic annotation

The process of removing sections of the primary RNA transcript to remove sequences not present in the mature form of the RNA and joining the remaining sections to form the mature form of the RNA.

Genes annotated directly (1):
- ANIA_01178 (mago nashi family protein): involved in, IBA; IEA

Genes annotated directly: involved in, IEA (6):
- slu7 (mRNA splicing protein SLU7)
- ANIA_01260 (U4/U6-U5 snRNP complex subunit PRP31)
- ANIA_00632 (mRNA splicing protein PRP18)
- ANIA_01249 (snoRNA-splicing protein PRP40)
- ANIA_01802 (mRNA splicing protein SMD2)
- ANIA_10835 (uncharacterized protein)

Genes annotated directly: involved in, IBA (4):
ANIA_01432 ANIA_04505 ANIA_05532 ANIA_07544

Further genes annotated to more specific terms (119):
AN1951, ANIA_00059, ANIA_00109, ANIA_00133, ANIA_00190, ANIA_00328, ANIA_00714, ANIA_00727, ANIA_00767, ANIA_00894, ANIA_01188, ANIA_01296, ANIA_01319, ANIA_01408, ANIA_01468, ANIA_01495, ANIA_01507, ANIA_01635, ANIA_01758, ANIA_01776, ANIA_01992, ANIA_02007, ANIA_02105, ANIA_02420, ANIA_02457,
ANIA_02848, ANIA_02893, ANIA_03924, ANIA_03937, ANIA_03953, ANIA_04032, ANIA_04067, ANIA_04090, ANIA_04244, ANIA_04398, ANIA_04431, ANIA_04458, ANIA_04520, ANIA_04551, ANIA_04665, ANIA_04672, ANIA_04721, ANIA_04760, ANIA_04850, ANIA_04936, ANIA_05098, ANIA_05196, ANIA_05530, ANIA_05535, ANIA_05578,
ANIA_05623, ANIA_05779, ANIA_05962, ANIA_06142, ANIA_06501, ANIA_06526, ANIA_06676, ANIA_06681, ANIA_06713, ANIA_06735, ANIA_06826, ANIA_06903, ANIA_06906, ANIA_06913, ANIA_07014, ANIA_07185, ANIA_07290, ANIA_07442, ANIA_07447, ANIA_08001, ANIA_08015, ANIA_08255, ANIA_08857, ANIA_09090, ANIA_09119,
ANIA_09362, ANIA_09481, ANIA_10194, ANIA_10211, ANIA_10304, ANIA_10454, ANIA_10484, ANIA_10537, ANIA_10561, ANIA_10567, ANIA_10719, ANIA_10758, ANIA_10963, ANIA_10966, ANID_20006, bbp, cef1, clf1, clp1, cwc15, cwc2, cwc22, cwc24, cwc25, cwc26,
cyp1, dbp2, ded1, fal1, isy1, lea1, LSM3, LSM4, LSM5, prp28, prp45, prp46, prp5, prp8, rse1, spp2, sub2, syf1, syf2

Identifier: GO:0008380
Parent terms: is a RNA processing
Child terms with annotated genes: RNA splicing, via transesterification reactions (118); RNA splicing, via endonucleolytic cleavage and ligation (7)
